# hidradenitis

Organism: Homo sapiens
Source: Harmonizome dataset DISEASES Text-mining Gene-Disease Association Evidence Scores
Set type: disease
Association: gene-disease associations from automated text-mining of biomedical literature
Measurement: association by text-mining

Genes (48):
- NCSTN (nicastrin)
- TNFRSF1B (TNF receptor superfamily member 1B)
- PSTPIP1 (proline-serine-threonine phosphatase interacting protein 1)
- PSENEN (presenilin enhancer, gamma-secretase subunit)
- IL1RN (interleukin 1 receptor antagonist)
- DCD (dermcidin)
- RNASE7 (ribonuclease A family member 7)
- MC5R (melanocortin 5 receptor)
- APH1A (aph-1A gamma-secretase subunit)
- PSEN1 (presenilin 1)
- DEFB4A (defensin beta 4A)
- S100A7 (S100 calcium binding protein A7)
- CLEC2A (C-type lectin domain family 2 member A)
- DSC1 (desmocollin 1)
- ADSL (adenylosuccinate lyase)
- KRT14 (keratin 14)
- CREG1 (cellular repressor of E1A stimulated genes 1)
- DSG2 (desmoglein 2)
- CD72 (CD72 molecule)
- DSC2 (desmocollin 2)
- NLRP3 (NLR family pyrin domain containing 3)
- IL12RB1 (interleukin 12 receptor subunit beta 1)
- LYZ (lysozyme)
- GJB2 (gap junction protein beta 2)
- KRT16 (keratin 16)
- APOLD1 (apolipoprotein L domain containing 1)
- SHBG (sex hormone binding globulin)
- TNF (tumor necrosis factor)
- PRDX1 (peroxiredoxin 1)
- MRAP (melanocortin 2 receptor accessory protein)
- SPTB (spectrin beta, erythrocytic)
- CD68 (CD68 molecule)
- DSG3 (desmoglein 3)
- DSG1 (desmoglein 1)
- HSD17B1P1 (hydroxysteroid 17-beta dehydrogenase 1 pseudogene 1)
- CD209 (CD209 molecule)
- PTHLH (parathyroid hormone like hormone)
- PIP (prolactin induced protein)
- IL2RA (interleukin 2 receptor subunit alpha)
- CXCL13 (C-X-C motif chemokine ligand 13)
- HSD3B1 (hydroxy-delta-5-steroid dehydrogenase, 3 beta- and steroid delta-isomerase 1)
- S100A8 (S100 calcium binding protein A8)
- KRT7 (keratin 7)
- CRP (C-reactive protein)
- PPT1 (palmitoyl-protein thioesterase 1)
- CAMP (cathelicidin antimicrobial peptide)
- CYP2B6 (cytochrome P450 family 2 subfamily B member 6)
- PER2 (period circadian regulator 2)
